Organism: Homo sapiens
Source: Enrichr library Virus-Host PPI P-HIPSTer 2020
Set type: human proteins that interact, or are predicted to interact, with a virus or viral protein
Resource: http://phipster.org/

Genes (39):
- SRC (SRC proto-oncogene, non-receptor tyrosine kinase)
- APP (amyloid beta precursor protein)
- TERF2 (telomeric repeat binding factor 2)
- AP2A1 (adaptor related protein complex 2 subunit alpha 1)
- YWHAB (tyrosine 3-monooxygenase/tryptophan 5-monooxygenase activation protein beta)
- IGSF8 (immunoglobulin superfamily member 8)
- VCAM1 (vascular cell adhesion molecule 1)
- YWHAH (tyrosine 3-monooxygenase/tryptophan 5-monooxygenase activation protein eta)
- ITGA4 (integrin subunit alpha 4)
- UBC (ubiquitin C)
- LILRB1 (leukocyte immunoglobulin like receptor B1)
- HLA-DMA (major histocompatibility complex, class II, DM alpha)
- YWHAZ (tyrosine 3-monooxygenase/tryptophan 5-monooxygenase activation protein zeta)
- ELAVL1 (ELAV like RNA binding protein 1)
- STAT1 (signal transducer and activator of transcription 1)
- YWHAQ (tyrosine 3-monooxygenase/tryptophan 5-monooxygenase activation protein theta)
- HSPA5 (heat shock protein family A (Hsp70) member 5)
- NPM1 (nucleophosmin 1)
- BRCA1 (BRCA1 DNA repair associated)
- GRB2 (growth factor receptor bound protein 2)
- YWHAG (tyrosine 3-monooxygenase/tryptophan 5-monooxygenase activation protein gamma)
- EP300 (EP300 lysine acetyltransferase)
- RAD23B (RAD23 nucleotide excision repair protein B)
- LILRB2 (leukocyte immunoglobulin like receptor B2)
- STAT3 (signal transducer and activator of transcription 3)
- ARHGEF4 (Rho guanine nucleotide exchange factor 4)
- CSNK2A1 (casein kinase 2 alpha 1)
- SFN (stratifin)
- B2M (beta-2-microglobulin)
- HLA-A (major histocompatibility complex, class I, A)
- SUMO2 (small ubiquitin like modifier 2)
- TTN (titin)
- UBD (ubiquitin like modifier D)
- YWHAE (tyrosine 3-monooxygenase/tryptophan 5-monooxygenase activation protein epsilon)
- HLA-C (major histocompatibility complex, class I, C)
- BAG3 (BAG cochaperone 3)
- CD8A (CD8 subunit alpha)
- FN1 (fibronectin 1)
- ATM (ATM serine/threonine kinase)

Set: Norovirus GII/Hu/JP/2007/GII.P7_GII.14/Sendai/YG99 VP1 (gene: VP1)
